microRNA set: MED12
Species: Homo sapiens
Database: miEAA, NPInter mature

microRNAs (4):
- hsa-miR-100-5p
- hsa-miR-454-3p
- hsa-miR-16-1-3p
- hsa-miR-31-5p
